Organism: Homo sapiens
Source: Enrichr library Azimuth 2023
Set type: marker genes of a cell type
Resource: https://azimuth.hubmapconsortium.org/

Genes (9):
- CD36 (CD36 molecule (CD36 blood group))
- EFNA5 (ephrin A5)
- IGFBP7 (insulin like growth factor binding protein 7)
- LYVE1 (lymphatic vessel endothelial hyaluronan receptor 1)
- MMRN1 (multimerin 1)
- PROX1 (prospero homeobox 1)
- RELN (reelin)
- STAB2 (stabilin 2)
- TFPI (tissue factor pathway inhibitor)

Gene set: Fetal Development-L1-Lymphatic Endothelial Cells
